# Diazobenzene and its derivatives

Organism: Homo sapiens
Source: miEAA, SM2miR mature

microRNAs (1):
hsa-miR-21-5p
